# scanning speech

Organism: Homo sapiens
Source: Harmonizome dataset HPO Gene-Disease Associations
Set type: phenotype
Association: gene-phenotype associations by mapping disease genes to disease phenotypes
Measurement: association by data aggregation

Genes (8):
ATXN1, ATXN10, COQ2, CP, ITPR1, PLP1, PNPLA6, SACS

Link: http://compbio.charite.de/hpoweb/showterm?id=HP:0002168
